Organism: Sus scrofa
Source: Gene Ontology annotations
Aspect: cellular component
Evidence codes: IBA biological aspect of ancestor; IEA electronic annotation

Genes annotated directly (3):
- PSMA7 (proteasome 20S subunit alpha 7): part of, IEA; IBA
- PSMA6 (proteasome 20S subunit alpha 6): part of, IEA; IBA
- PSMA8 (proteasome 20S subunit alpha 8): part of, IEA; IBA

Genes annotated directly: part of, IEA (5):
PSMA1, PSMA2, PSMA5, PSMA4, PSMA3

GO term: proteasome core complex, alpha-subunit complex
The proteasome core subcomplex that constitutes the two outer rings of the proteasome core complex. An example of this component is found in Mus musculus.
Identifier: GO:0019773
Parent terms: is a intracellular protein-containing complex; part of proteasome core complex
